OLIG2 (oligodendrocyte transcription factor 2)
Homo sapiens, RegNetwork

Targets (5):
SOX8, LGR5, EP300, NKX2-2, SOX10
